Organism: Mus musculus
Source: Enrichr library KEGG 2019 Mouse
Set type: genes taking part in a curated pathway
Resource: https://www.kegg.jp/

Genes (9):
- Aox1 (aldehyde oxidase 1)
- Aox2 (aldehyde oxidase 2)
- Aox3 (aldehyde oxidase 3)
- Aox4 (aldehyde oxidase 4)
- Pdxk (pyridoxal (pyridoxine, vitamin B6) kinase)
- Pdxp (pyridoxal (pyridoxine, vitamin B6) phosphatase)
- Phospho2 (phosphatase, orphan 2)
- Pnpo (pyridoxine 5'-phosphate oxidase)
- Psat1 (phosphoserine aminotransferase 1)

Gene set: Vitamin B6 metabolism
